Immunodeficiency with hyper IgM type 3
Homo sapiens, Enrichr library Rare Diseases AutoRIF ARCHS4 Predictions

Set type: genes associated with a disease
Resource: https://amp.pharm.mssm.edu/geneshot/

Genes (200):
HLA-DPB1, CORO1A, TCIRG1, IL16, DOK3, STXBP2, CD53, TRAF1, HLA-DRB3, EPSTI1, MYO9B, AMPD3, ICAM3, LITAF, LY75, DEF6, MSC, ARHGAP25, RIN3, TMC8, RNF19B, MX2, LIMD2, LILRB3, NRROS,
CD40, SP110, PTPN6, SIGLEC1, CTSS, GPSM3, ARAP1, TYK2, MYD88, ADORA2A, TBXAS1, GRK2, SIGLEC9, CD37, SQOR, IKZF1, TNFRSF14, PLCB2, OSCAR, NOD2, HLA-DMB, CASP4, GPR132, HLA-E, SOCS1,
NCF2, APBB1IP, LAPTM5, ADPRH, ARID5A, APOL3, IL10RA, PARP14, ADGRE2, PRKCD, RELB, TMC6, CSK, SMAP2, IRF5, NINJ1, ICAM1, CCDC88B, HLA-B, PARP12, PARP10, MGAT1, IRF1, STAT6, SELPLG,
SASH3, LCP1, VAV1, NFKBIE, PIK3AP1, INPP5D, NCF1C, PIK3R5, ADCY7, FERMT3, SYK, HCK, RASSF5, MX1, UNC93B1, PLEKHO2, ADA2, IRF7, ARPC1B, JAK3, ZC3H12A, RASAL3, NCF1, ARHGAP27, IRF9,
CYBA, STAT5A, RAC2, PPP1R18, ARHGAP9, FNBP1, AKNA, PSD4, RCSD1, ISG20, PTK2B, IFI35, DHX58, EHD1, CCR5, GMIP, PLEKHO1, FGD2, ARHGAP4, NFKB1, SIPA1, HCLS1, TNFAIP2, PARVG, THEMIS2,
STX11, LILRB2, HLA-DQB1, MOB3A, NLRC5, HLA-DPA1, UBA7, SLC15A3, BCL3, TLR2, OAS1, PPM1M, TNFAIP8, CD4, WAS, TAP1, SLAMF7, NFKB2, NCF4, LGALS9, ARHGAP45, IL4R, PLEK, ELF4, CD48,
SLAMF1, ARHGEF1, DENND1C, ARHGAP30, FGR, EMILIN2, TNFRSF1B, RUNX3, LPXN, TFEB, LCP2, CYTH1, PIK3CD, LILRB1, HLA-DMA, ITGAX, AOAH, TYMP, LILRB4, ARRB2, DOCK2, HLA-A, ADAM8, LSP1, NCKAP1L,
MYO1G, CDC42SE1, WIPF1, RHOG, CYTH4, FMNL1, TRIM22, NCF1B, MAP4K1, TNIP1, CORO7, CD274, MAN2B1, ARHGDIB, HLA-DRB1, OAS2, LYN, CD74, SH3BP1, RPS6KA1, PILRA, DUSP2, GBP2, SPI1, RFTN1
